GO term: magnesium ion binding
Species: Danio rerio
Database: Gene Ontology annotations
Description: Binding to a magnesium (Mg) ion.
Identifier: GO:0000287
Synonyms: magnesium binding; Mg binding
Parent terms: is a metal ion binding
Aspect: molecular function
Evidence codes: IBA biological aspect of ancestor; IDA direct assay; IEA electronic annotation; ISS sequence or structural similarity

Genes annotated directly (3):
- fen1 (flap structure-specific endonuclease 1): enables, IBA; IEA
- matn4 (matrilin 4): enables, ISS PMID:25462806
- rag1 (recombination activating 1): enables, IDA PMID:26548953

Genes annotated directly: enables, IEA (98):
- adcy7 (adenylate cyclase 7)
- atp9b (ATPase phospholipid transporting 9B)
- irak4 (interleukin 1 receptor associated kinase 4)
- abl2 (ABL proto-oncogene 2, non-receptor tyrosine kinase)
- pkmb (pyruvate kinase M1/2b)
- rps6kal (ribosomal protein S6 kinase a, like)
- gtpbp6 (GTP binding protein 6)
- nt5c3a (5'-nucleotidase, cytosolic IIIA)
- atp10b (ATPase phospholipid transporting 10B)
- gucy2g (guanylate cyclase 2g)
- polk (polymerase (DNA directed) kappa)
- atp8b5b (ATPase phospholipid transporting 8B5b)
- gucy2ca (guanylate cyclase 2Ca)
- gucy2f (guanylate cyclase 2F, retinal)
- rps6ka5 (ribosomal protein S6 kinase A5)
- nt5c1ab (5'-nucleotidase, cytosolic IAb)
- gtpbp10 (GTP binding protein 10)
- rnaseh1 (ribonuclease H1)
- atp11a (ATPase phospholipid transporting 11A)
- adcy5 (adenylate cyclase 5)
- rps6ka1 (ribosomal protein S6 kinase a, polypeptide 1)
- adss2 (adenylosuccinate synthase 2)
- gucy2d (guanylate cyclase 2D, retinal)
- ppm1aa (protein phosphatase, Mg2+/Mn2+ dependent, 1Aa)
- nt5c1aa (5'-nucleotidase, cytosolic IAa)
- snrka (SNF related kinase a)
- hacl2 (2-hydroxyacyl-CoA lyase 2)
- si:ch211-132f19.7 (si:ch211-132f19.7)
- mast1b (microtubule associated serine/threonine kinase 1b)
- wu:fc97h11 (wu:fc97h11)
- enoph1 (enolase-phosphatase 1)
- comtb (catechol-O-methyltransferase b)
- ppm1na (protein phosphatase, Mg2+/Mn2+ dependent, 1Na (putative))
- adcy2a (adenylate cyclase 2a)
- gucy2cb (guanylate cyclase 2Cb)
- map3k7 (mitogen-activated protein kinase kinase kinase 7)
- prpsap1 (phosphoribosyl pyrophosphate synthetase-associated protein 1)
- atp9a (ATPase phospholipid transporting 9A)
- adpgk2 (ADP-dependent glucokinase 2)
- comta (catechol-O-methyltransferase a)
- rps6ka3a (ribosomal protein S6 kinase A3a)
- rps6ka3b (ribosomal protein S6 kinase A3b)
- adcy3a (adenylate cyclase 3a)
- rev1 (REV1 DNA directed polymerase)
- atp11b (ATPase phospholipid transporting 11B)
- atp8a1 (ATPase phospholipid transporting 8A1)
- adss1 (adenylosuccinate synthase 1)
- adcy9a (adenylate cyclase 9a)
- adcy9b (adenylate cyclase 9b)
- si:dkey-37g12.1 (si:dkey-37g12.1)
- atp11c (ATPase phospholipid transporting 11C (ATP11C blood group))
- npr1b (natriuretic peptide receptor 1b)
- rps6ka2 (ribosomal protein S6 kinase, polypeptide 2)
- atp8b2 (ATPase phospholipid transporting 8B2)
- atp8a2 (ATPase phospholipid transporting 8A2)
- adcy1b (adenylate cyclase 1b)
- thg1l (tRNA-histidine guanylyltransferase 1-like)
- rps6ka4 (ribosomal protein S6 kinase A4)
- atp8b3 (ATPase phospholipid transporting 8B3)
- eno4 (enolase 4)
- adcy6b (adenylate cyclase 6b)
- gucy1a2 (guanylate cyclase 1 soluble subunit alpha 2)
- adss2l (adenylosuccinate synthase 2, like)
- itpk1b (inositol-tetrakisphosphate 1-kinase b)
- suclg2 (succinate-CoA ligase GDP-forming subunit beta)
- itpk1a (inositol-tetrakisphosphate 1-kinase a)
- mast2 (microtubule associated serine/threonine kinase 2)
- pkma (pyruvate kinase M1/2a)
- npr1a (natriuretic peptide receptor 1a)
- gc2 (guanylyl cyclase 2)
- abl1 (ABL proto-oncogene 1, non-receptor tyrosine kinase)
- mast1a (microtubule associated serine/threonine kinase 1a)
- ppm1ab (protein phosphatase, Mg2+/Mn2+ dependent, 1Ab)
- atp8b4 (ATPase phospholipid transporting 8B4)
- atp8b1 (ATPase phospholipid transporting 8B1)
- atp10d (ATPase phospholipid transporting 10D)
- eno1a (enolase 1a, (alpha))
- si:dkey-206f10.1 (si:dkey-206f10.1)
- ppa2 (inorganic pyrophosphatase 2)
- wee2 (WEE2 oocyte meiosis inhibiting kinase)
- mtg2 (mitochondrial ribosome-associated GTPase 2)
- adcy6a (adenylate cyclase 6a)
- adcy2b (adenylate cyclase 2b (brain))
- mast3b (microtubule associated serine/threonine kinase 3b)
- nt5c1bb (5'-nucleotidase, cytosolic IB b)
- wee1 (WEE1 G2 checkpoint kinase)
- mast3a (microtubule associated serine/threonine kinase 3a)
- adprhl1 (ADP-ribosylhydrolase like 1)
- dis3l2 (DIS3 like 3'-5' exoribonuclease 2)
- ppm1bb (protein phosphatase, Mg2+/Mn2+ dependent, 1Bb)
- atp10a (ATPase phospholipid transporting 10A)
- idh3g (isocitrate dehydrogenase (NAD(+)) 3 non-catalytic subunit gamma)
- si:cabz01112025.1 (si:cabz01112025.1)
- npr2 (natriuretic peptide receptor 2)
- mast4 (microtubule associated serine/threonine kinase family member 4)
- polh (polymerase (DNA directed), eta)
- atp8b5a (ATPase phospholipid transporting 8B5a)
- adcy3b (adenylate cyclase 3b)

Genes annotated directly: enables, ISS (10):
- tdp2b (tyrosyl-DNA phosphodiesterase 2b)
- ydjc (YdjC chitooligosaccharide deacetylase homolog)
- rhot2 (ras homolog family member T2)
- angel2 (angel homolog 2 (Drosophila))
- adprs (ADP-ribosylserine hydrolase)
- cdc123 (cell division cycle 123 homolog (S. cerevisiae))
- rhot1a (ras homolog family member T1a)
- ran (RAN, member RAS oncogene family)
- farsa (phenylalanyl-tRNA synthetase subunit alpha)
- sik3 (SIK family kinase 3)

Genes annotated directly: enables, IBA (5):
- cib2 (calcium and integrin binding family member 2)
- enosf1 (enolase superfamily member 1)
- prtfdc1a (phosphoribosyl transferase domain containing 1a)
- si:dkey-191c17.2 (si:dkey-191c17.2)
- zgc:110269 (zgc:110269)
